# thick skin

Organism: Mus musculus
Source: Mouse Genome Informatics, Mammalian Phenotype annotations of single-gene genotypes

greater thickness of the outer protective layer of the body

Genes whose perturbation gives this phenotype (56):
- Alo2: Alo2/Alo2 PMID:15854131; Alo2/Alo2<+> PMID:15854131
- Adamts10 (ADAM metallopeptidase with thrombospondin type 1 motif 10): Adamts10<em1Cbal>/Adamts10<em1Cbal> PMID:30060141
- Pdik1l (PDLIM1 interacting kinase 1 like): Pdik1l<em1(IMPC)Mbp>/Pdik1l<em1(IMPC)Mbp>
- Alo1: Alo1/Alo1<+> PMID:15854131; Alo1/Alo1 PMID:15854131
- Chuk (conserved helix-loop-helix ubiquitous kinase): Chuk<tm1Mka>/Chuk<tm1Mka> PMID:10195896; Chuk<tm1Ver>/Chuk<tm1Ver> PMID:10346820
- Rag1 (recombination activating 1): Rag1<tm1Mom>/Rag1<tm1Mom> PMID:16880407
- Cpvl (carboxypeptidase, vitellogenic-like): Cpvl<em1(IMPC)Tcp>/Cpvl<em1(IMPC)Tcp>
- Ahr (aryl-hydrocarbon receptor): Ahr<tm1Gonz>/Ahr<tm1Gonz> PMID:9396142
- Mir203 (microRNA 203): Mir203<tm1.2Yir>/Mir203<tm1.2Yir> PMID:26203562
- Strx2: Strx2/Strx2<+>
- Tspan32 (tetraspanin 32): Tspan32<em1(IMPC)Mbp>/Tspan32<em1(IMPC)Mbp>
- Ptp4a2 (protein tyrosine phosphatase 4a2): Ptp4a2<em1(IMPC)Tcp>/Ptp4a2<em1(IMPC)Tcp>
- Fbn1 (fibrillin 1): Fbn1<Tsk>/Fbn1<+> PMID:11168809; Fbn1<tm3.2Lysa>/Fbn1<tm3.2Lysa> PMID:22242013; Fbn1<tm3.2Lysa>/Fbn1<+> PMID:22242013
- Ctsl (cathepsin L): Ctsl<tm1Cptr>/Ctsl<tm1Cptr> PMID:11023992
- Kcna5 (potassium voltage-gated channel, shaker-related subfamily, member 5): Kcna5<em1(IMPC)Mbp>/Kcna5<em1(IMPC)Mbp>
- Jdp2 (Jun dimerization protein 2): Jdp2<tm1Kkyo>/Jdp2<tm1Kkyo> PMID:20802531
- Chrna2 (cholinergic receptor nicotinic alpha 2 subunit): Chrna2<em1(IMPC)Mbp>/Chrna2<em1(IMPC)Mbp>
- Polr1b (polymerase (RNA) I polypeptide B): Polr1b<em1(IMPC)Tcp>/Polr1b<+>
- Ntf5 (neurotrophin 5): Ntf5<tm1Jae>/Ntf5<tm1Jae> PMID:9973328
- Errfi1 (ERBB receptor feedback inhibitor 1): Errfi1<tm1.1Jwj>/Errfi1<tm1.1Jwj> PMID:17987665
- Ripk4 (receptor-interacting serine-threonine kinase 4): Ripk4<tm1Pmh>/Ripk4<tm1Pmh> PMID:12194825
- Taar8c (trace amine-associated receptor 8C): Taar8c<em1(IMPC)Mbp>/Taar8c<em1(IMPC)Mbp>
- Lypd6 (LY6/PLAUR domain containing 6): Lypd6<tm1b(KOMP)Wtsi>/Lypd6<+>
- Sepsecs (Sep (O-phosphoserine) tRNA:Sec (selenocysteine) tRNA synthase): Sepsecs<em1(IMPC)Tcp>/Sepsecs<+>
- Cstza: Cstza/Cstza<+>
- Sstr2 (somatostatin receptor 2): Sstr2<em1(IMPC)Mbp>/Sstr2<em1(IMPC)Mbp>
- Ldlr (low density lipoprotein receptor): Ldlr<tm1Her>/Ldlr<tm1Her> PMID:12937162
- Col1a1 (collagen, type I, alpha 1): Col1a1<tm1(tetO-Lin28a)Gqda>/Col1a1<+> PMID:20512147
- Hmbox1 (homeobox containing 1): Hmbox1<em1(IMPC)Tcp>/Hmbox1<em1(IMPC)Tcp>
- wal (waved alopecia): wal/wal
- Pdcd6ip (programmed cell death 6 interacting protein): Pdcd6ip<em1(IMPC)Mbp>/Pdcd6ip<em1(IMPC)Mbp>
- Idua (iduronidase, alpha-L): Idua<em1(IMPC)Hmgu>/Idua<em1(IMPC)Hmgu>
- Nhsl2 (NHS like 2): Nhsl2<em1(IMPC)Tcp>/Y
- Mtmr11 (myotubularin related protein 11): Mtmr11<em1(IMPC)Tcp>/Mtmr11<em1(IMPC)Tcp>
- Cst6 (cystatin E/M): Cst6<ichq>/Cst6<+> PMID:9212754
- Lgi3 (leucine-rich repeat LGI family, member 3): Lgi3<em1(IMPC)Mbp>/Lgi3<em1(IMPC)Mbp>
- Adamts17 (ADAM metallopeptidase with thrombospondin type 1 motif 17): Adamts17<tm1.2Taks>/Adamts17<tm1.2Taks> PMID:31201465
- Chsy3 (chondroitin sulfate synthase 3): Chsy3<em2(IMPC)Mbp>/Chsy3<em2(IMPC)Mbp>
- Hr (Hr, lysine demethylase and nuclear receptor corepressor): Hr<rhsl>/Hr<rhsl> PMID:15955095; Hr<USP>/Hr<USP> PMID:15665986; Hr<m2Btlr>/Hr<m2Btlr>; 4 more
- Gsdma3 (gasdermin A3): Gsdma3<Dfl>/Gsdma3<+> PMID:12164921; Gsdma3<Bsk>/Gsdma3<+>; Gsdma3<Bsk>/Gsdma3<Bsk>
- Gnptab (N-acetylglucosamine-1-phosphate transferase, alpha and beta subunits): Gnptab<nym>/Gnptab<nym> PMID:25107912
- Krt9 (keratin 9): Krt9<tm1(KOMP)Vlcg>/Krt9<tm1(KOMP)Vlcg> PMID:23962810
- Krt16 (keratin 16): Krt16<tm1(KOMP)Vlcg>/Krt16<tm1(KOMP)Vlcg> PMID:22336941
- Ppfibp2 (PTPRF interacting protein, binding protein 2 (liprin beta 2)): Ppfibp2<em1(IMPC)Tcp>/Ppfibp2<em1(IMPC)Tcp>
- Inpp5j (inositol polyphosphate 5-phosphatase J): Inpp5j<em1(IMPC)Mbp>/Inpp5j<em1(IMPC)Mbp>
- Krtap17-1 (keratin associated protein 17-1): Krtap17-1<tm1.1(KOMP)Vlcg>/Krtap17-1<tm1.1(KOMP)Vlcg>
- carc: carc/carc PMID:16972005
- Egfr (epidermal growth factor receptor): Egfr<m2Btlr>/Egfr<m2Btlr>
- Krt86 (keratin 86): Krt86<em1(IMPC)Tcp>/Krt86<em1(IMPC)Tcp>
- Slc27a4 (solute carrier family 27 (fatty acid transporter), member 4): Slc27a4<wrfr>/Slc27a4<wrfr> PMID:12697906; Slc27a4<tm1Wsr>/Slc27a4<tm1Wsr> PMID:12821645; Slc27a4<tm1.1Wsr>/Slc27a4<tm1.1Wsr> PMID:12821645
- Dsg4 (desmoglein 4): Dsg4<lah-J>/Dsg4<lah-J> PMID:10839719; Dsg4<lah>/Dsg4<lah> PMID:8752833
- Relb (Relb proto-oncogene, NFKB subunit): Relb<tm1Brv>/Relb<tm1Brv> PMID:10940923
- Uros (uroporphyrinogen III synthase): Uros<tm2Rjde>/Uros<tm3Rjde> PMID:16532394
- Htt (huntingtin): Htt<tm7Mem>/Htt<tm7Mem> PMID:9398841; Htt<tm1Mem>/Htt<tm7Mem> PMID:9398841
- Nfkbiz (nuclear factor of kappa light polypeptide gene enhancer in B cells inhibitor, zeta): Nfkbiz<tm1Mamo>/Nfkbiz<tm1Mamo> PMID:15491998
- Ercc2 (excision repair cross-complementing rodent repair deficiency, complementation group 2): Ercc2<tm1Jhjh>/Ercc2<tm2(ERCC2)Jhjh> PMID:9651581; Ercc2<tm2(ERCC2)Jhjh>/Ercc2<tm2(ERCC2)Jhjh> PMID:9651581

Identifier: MP:0001200
Parent terms: is a abnormal skin condition
